Unswitched memory B cell(UnSw MB), Blood
Homo sapiens, CellMarker 2.0

Cell Ontology: CL:0000970
Papers: Changes in B Cell Pool of Patients With Multibacillary Leprosy: Diminished Memory B Cell and Enhanced Mature B in Peripheral Blood. Frontiers in immunology 2021 (PMID 34621273)
Tissue: Blood
Condition: normal

Marker genes (3):
- IgD: experiment (PMID 34621273)
- CD27 (CD27 molecule): experiment (PMID 34621273)
- CD19 (CD19 molecule): experiment (PMID 34621273)
